non-motile cilium
Caenorhabditis elegans, Gene Ontology annotations

A cilium which may have a variable array of axonemal microtubules but does not contain molecular motors.

Identifier: GO:0097730
Synonyms: immotile cilium; nonmotile cilium
Parent terms: is a cilium
Aspect: cellular component
Evidence codes: IBA biological aspect of ancestor; IDA direct assay; IEA electronic annotation

Genes annotated directly (75):
- age-1 (Phosphatidylinositol 3-kinase age-1): located in, IDA PMID:16968739
- aqp-6 (Aquaporin): located in, IDA PMID:17229810
- arl-13 (ADP-ribosylation factor-like protein 13B): is active in, IBA | located in, IDA PMID:20231383; IDA PMID:20530210; IDA PMID:31259686
- asb-1 (ATP synthase F(0) complex subunit B1, mitochondrial): located in, IDA PMID:15563610
- asg-2 (putative ATP synthase subunit g 2, mitochondrial): located in, IDA PMID:15563610
- atp-2 (ATP synthase subunit beta, mitochondrial): located in, IDA PMID:15563610
- bbs-5 (BBSome complex member bbs-5): located in, IDA PMID:15137946
- bbs-8 (Tetratricopeptide repeat protein 8): is active in, IBA | located in, IDA PMID:15231740
- che-11 (WD_REPEATS_REGION domain-containing protein): located in, IDA PMID:11301258; IDA PMID:17420466
- che-3 (Cytoplasmic dynein 2 heavy chain 1): located in, IDA PMID:10790327
- cil-7 (CILiary localization): located in, IDA PMID:26041936
- clhm-1 (Calcium homeostasis modulator protein): located in, IDA (part of sensory neuron) PMID:23884934
- cng-3 (Cyclic nucleotide-binding domain-containing protein): located in, IDA PMID:23886944
- cwp-5 (Coexpressed With Polycystins): located in, IDA PMID:20223935
- daf-11 (Receptor-type guanylate cyclase daf-11;guanylate cyclase): located in, IDA PMID:10790386
- daf-2 (Insulin-like receptor subunit beta;Protein kinase domain-containing protein;receptor protein-tyrosine kinase): located in, IDA PMID:16968739
- daf-25 (Dauer abnormal formation protein 25): located in, IDA PMID:21124868
- daf-37 (G-protein coupled receptor daf-37): located in, IDA PMID:22665789
- dcar-1 (G-protein coupled receptors family 1 profile domain-containing protein): located in, IDA PMID:22090488
- dyf-2 (WD repeat-containing protein dyf-2): located in, IDA PMID:16957054
- dyf-5 (Serine/threonine-protein kinase dyf-5): located in, IDA PMID:17420466
- ebp-2 (Calponin homology domain-containing protein): located in, IDA PMID:21642982
- F09G8.5 (leucine-rich repeat domain-containing protein): located in, IEA
- gcy-12 (Receptor-type guanylate cyclase gcy-12): located in, IDA PMID:21124861
- gcy-9 (Receptor-type guanylate cyclase gcy-9): located in, IDA (part of BAG) PMID:24240097
- gpa-1 (Guanine nucleotide-binding protein alpha-1 subunit): located in, IEA
- gpa-13 (Guanine nucleotide-binding protein alpha-13 subunit): located in, IDA PMID:15342507
- gpa-15 (Guanine nucleotide-binding protein alpha-15 subunit): located in, IDA PMID:17420466
- gpa-2 (Guanine nucleotide-binding protein alpha-2 subunit): located in, IDA PMID:15342507; IEA
- gpa-3 (Guanine nucleotide-binding protein alpha-3 subunit): located in, IDA PMID:9055081; IEA
- gpa-4 (Guanine nucleotide-binding protein alpha-4 subunit): located in, IDA PMID:17420466
- hyls-1 (Centriolar and ciliogenesis-associated protein hyls-1;Hydrolethalus syndrome protein 1 homolog): is active in, IBA | located in, IDA PMID:19656802
- ift-20 (Intraflagellar transport protein 20 homolog): is active in, IBA | located in, IDA PMID:23444385
- ift-74 (Intraflagellar transport protein 74 homolog): located in, IDA PMID:17535250
- ift-81 (Intraflagellar transport protein 81 homolog): located in, IDA PMID:17535250
- inpp-5K (Inositol polyphosphate 5-phosphatase): located in, IDA PMID:19781942
- kap-1 (Kinesin-associated protein): located in, IDA PMID:10545497
- kin-10 (Casein kinase II subunit beta): located in, IDA PMID:16481400
- kin-3 (Casein kinase II subunit alpha): located in, IDA PMID:16481400
- klp-6 (Kinesin-like protein): located in, IDA PMID:15753033
- lov-1 (Location of vulva defective 1): located in, IDA PMID:10517638; IDA PMID:17581863
- nphp-1 (Nephrocystin-1-like protein): located in, IDA PMID:15817158; IDA PMID:18316409
- nphp-4 (uncharacterized protein): is active in, IBA | located in, IDA PMID:15817158; IDA PMID:18316409; IEA
- nsy-4 (Clc-like protein): located in, IDA PMID:16880124
- ocr-2 (Ion transport domain-containing protein): located in, IDA PMID:12160748; IDA PMID:15673683
- odr-1 (guanylate cyclase): located in, IDA (part of AWC) PMID:10774726
- odr-10 (Serpentine receptor class r-10): located in, IDA (part of AWA) PMID:10571181; IDA (part of AWA) PMID:8601313
- odr-3 (Guanine nucleotide-binding protein alpha-17 subunit): located in, IDA PMID:15342507; IEA
- osm-1 (Intraflagellar transport protein osm-1): located in, IDA PMID:10545497
- osm-12 (BBSome complex member bbs-7): located in, IDA PMID:22342749
- osm-3 (Osmotic avoidance abnormal protein 3): located in, IDA PMID:17420466; IDA PMID:22342749; IDA PMID:9950681
- osm-5 (Intraflagellar transport protein 88 homolog): is active in, IBA | located in, IDA PMID:11290289; IDA PMID:17420466
- osm-6 (Intraflagellar transport protein 52 C-terminal domain-containing protein): located in, IDA PMID:10545497; IDA PMID:22342749
- pkd-2 (Polycystin-2): located in, IDA PMID:11553327; IDA PMID:15563610; IDA PMID:15817158; IDA PMID:16481400; 2 more
- srab-16 (Serpentine Receptor, class AB (Class A-like);Transposase): located in, IDA (part of AWB) PMID:24646679
- srbc-64 (Serpentine Receptor, class BC (Class B-like)): is active in, IBA | located in, IDA PMID:19797623; IDA (part of ASK) PMID:24646679
- srbc-66 (Serpentine Receptor, class BC (Class B-like)): is active in, IBA | located in, IDA PMID:19797623
- srd-23 (Serpentine Receptor, class D (Delta)): located in, IDA (part of AWB) PMID:24646679
- srg-36 (Serpentine receptor class gamma): located in, IDA (part of ASI) PMID:21849976
- srsx-3 (G-protein coupled receptors family 1 profile domain-containing protein): located in, IDA (part of AWB) PMID:24646679
- sru-38 (Serpentine Receptor, class T): located in, IDA (part of AWB) PMID:24646679
- srx-43 (Serpentine receptor class X-43): located in, IDA PMID:27799655
- srx-97 (7TM GPCR serpentine receptor class x (Srx) domain-containing protein): is active in, IDA (part of ASH) PMID:33397797
- str-1 (Seven TM Receptor): located in, IDA PMID:18477458; IDA (part of AWB) PMID:24646679
- str-163 (Serpentine receptor class r-10): located in, IDA (part of AWB) PMID:24646679
- str-2 (Serpentine receptor class r-10): located in, IDA PMID:10571181
- str-44 (Seven TM Receptor): located in, IDA (part of AWB) PMID:24646679
- sulp-2 (STAS domain-containing protein): located in, IDA PMID:15814591
- tax-4 (Cyclic nucleotide-gated channel): located in, IDA PMID:23886944; IDA (part of AFD) PMID:25335890; IDA PMID:31259686; IDA PMID:8893027
- tax-6 (Serine/threonine-protein phosphatase 2B catalytic subunit): located in, IDA PMID:11879652; IDA PMID:16481400
- tmc-1 (Transmembrane channel-like protein 1): located in, IDA (part of ASH) PMID:23364694
- trpa-1 (Ion transport domain-containing protein;Transient receptor potential cation channel subfamily A member 1 homolog): located in, IDA PMID:17450139
- trx-1 (Thioredoxin-1): located in, IDA PMID:16387300
- tub-1 (Tubby protein homolog 1): located in, IDA PMID:31259686
- xbx-1 (Cytoplasmic dynein 2 light intermediate chain 1): located in, IDA PMID:12802075; IDA PMID:17420466

Genes annotated directly: is active in, IBA (31):
- daf-10 (Intraflagellar transport protein 122 homolog)
- ifta-1 (Anaphase-promoting complex subunit 4-like WD40 domain-containing protein)
- srbc-48 (G-protein coupled receptors family 1 profile domain-containing protein)
- srbc-49 (G-protein coupled receptors family 1 profile domain-containing protein;Serpentine Receptor, class BC (Class B-like))
- srbc-50 (Serpentine Receptor, class BC (Class B-like))
- srbc-51 (Serpentine Receptor, class BC (Class B-like))
- srbc-54 (Serpentine Receptor, class BC (Class B-like))
- srbc-55 (Serpentine Receptor, class BC (Class B-like))
- srbc-56 (Serpentine Receptor, class BC (Class B-like))
- srbc-57 (G-protein coupled receptors family 1 profile domain-containing protein)
- srbc-58 (Serpentine Receptor, class BC (Class B-like))
- srbc-59 (Serpentine Receptor, class BC (Class B-like))
- srbc-60 (Serpentine Receptor, class BC (Class B-like))
- srbc-61 (Serpentine Receptor, class BC (class B-like))
- srbc-62 (Serpentine Receptor, class BC (Class B-like))
- srbc-63 (Serpentine Receptor, class BC (Class B-like))
- srbc-65 (Serpentine Receptor, class BC (Class B-like))
- srbc-67 (Serpentine Receptor, class BC (Class B-like))
- srbc-68 (G-protein coupled receptors family 1 profile domain-containing protein)
- srbc-70 (Serpentine Receptor, class BC (Class B-like))
- srbc-71 (Serpentine Receptor, class BC (Class B-like))
- srbc-75 (Serpentine Receptor, class BC (Class B-like))
- srbc-76 (Serpentine Receptor, class BC (Class B-like))
- srbc-77 (Serpentine Receptor, class BC (Class B-like))
- srbc-78 (Serpentine Receptor, class BC (Class B-like))
- srbc-79 (Serpentine Receptor, class BC (Class B-like))
- srbc-81 (Serpentine Receptor, class BC (Class B-like))
- srbc-82 (Serpentine Receptor, class BC (Class B-like))
- srbc-83 (Serpentine Receptor, class BC (Class B-like))
- srbc-84 (Serpentine Receptor, class BC (Class B-like))
- Y19D10A.17 (Serpentine Receptor, class BC (Class B-like))
